GO term: recognition of apoptotic cell
Species: Rattus norvegicus
Database: Gene Ontology annotations
Description: The process in which a cell interprets signals (in the form of specific proteins and lipids) on the surface of a dying cell which it will engulf and remove by phagocytosis.
Identifier: GO:0043654
Synonyms: detection of apoptotic cell; detection of apoptotic cell corpse; detection of cell corpse; recognition of apoptotic cell corpse; recognition of cell corpse
Parent terms: is a phagocytosis, recognition; part of apoptotic cell clearance
Aspect: biological process
Evidence codes: IBA biological aspect of ancestor; IDA direct assay; IEA electronic annotation; ISO sequence orthology; ISS sequence or structural similarity

Genes annotated directly (5):
- Fcnb (ficolin B): involved in, IEA; ISO
- Jmjd6 (jumonji domain containing 6, arginine demethylase and lysine hydroxylase): acts upstream of or within, ISO
- Megf10 (multiple EGF-like domains 10): acts upstream of or within, ISO
- Pear1 (platelet endothelial aggregation receptor 1): acts upstream of or within, ISO
- Scarb1 (scavenger receptor class B, member 1): involved in, IDA PMID:12016218; ISS; IBA; ISO
